Organism: Rattus norvegicus
Source: Alliance of Genome Resources disease annotations
Evidence codes: IEA electronic annotation

Associated genes (2):
- Eln (elastin): marker via orthology, IEA based on ELN (Hsa)
- Lemd3 (LEM domain containing 3): implicated via orthology, IEA based on LEMD3 (Hsa)

Disease: Buschke-Ollendorff syndrome
A syndrome characterized by multiple subcutaneous nevi or nodules and osteopoikilosis that has material basis in heterozygous mutation in the LEMD3 gene on chromosome 12q14.3.
Identifier: DOID:0111536
Synonyms: BOS; dermatofibrosis lenticularis disseminata; dermatofibrosis lenticularis disseminata with osteopoikilosis; dermatoosteopoikilosis; disseminated dermatofibrosis with osteopoikilosis; LEMD3-RELATED CONDITION
Parent terms: is a autosomal dominant disease; is a syndrome; is a Isolated Osteopoikilosis
